Gene set: COMMON CAROTID INTIMA-MEDIA THICKNESS IN HIV INFECTION
Species: Homo sapiens
Database: Enrichr library GWAS Catalog 2025
Set type: genes mapped to variants associated with a trait
Resource: https://www.ebi.ac.uk/gwas

Genes (13):
- MACROD2 (mono-ADP ribosylhydrolase 2)
- ATPSCKMT (ATP synthase c subunit lysine N-methyltransferase)
- EXT1 (exostosin glycosyltransferase 1)
- BMP2K (BMP2 inducible kinase)
- SESN3 (sestrin 3)
- CTNND2 (catenin delta 2)
- MED30 (mediator complex subunit 30)
- TMCC3 (transmembrane and coiled-coil domain family 3)
- KLHL23 (kelch like family member 23)
- CD180 (CD180 molecule)
- PHOSPHO2 (phosphatase, orphan 2)
- SSB (small RNA binding exonuclease protection factor La)
- DTWD2 (DTW motif tRNA-uridine aminocarboxypropyltransferase 2)
